microRNA set: ciliary basal body-plasma membrane docking
Species: Homo sapiens
Database: miEAA, miRPathDB GO Biological process mature

microRNAs (2):
- hsa-miR-550a-3p
- hsa-miR-200c-5p
